Disease: Osteoblastoma
Species: Homo sapiens
Database: DisGeNET, all sources
UMLS: C0029417
Class: Neoplastic Process

Score below 0.1, mostly text-mined (22):
- FOS (Fos proto-oncogene, AP-1 transcription factor subunit)
- FOSB (FosB proto-oncogene, AP-1 transcription factor subunit)
- APRT (adenine phosphoribosyltransferase)
- RUNX2 (RUNX family transcription factor 2)
- CHI3L1 (chitinase 3 like 1)
- CTNNB1 (catenin beta 1)
- FYN (FYN proto-oncogene, Src family tyrosine kinase)
- IL6 (interleukin 6)
- SMAD1 (SMAD family member 1)
- SMAD2 (SMAD family member 2)
- MFAP1 (microfibril associated protein 1)
- PCNA (proliferating cell nuclear antigen)
- RPE65 (retinoid isomerohydrolase RPE65)
- SOX9 (SRY-box transcription factor 9)
- TP53 (tumor protein p53)
- UVRAG (UV radiation resistance associated)
- TP63 (tumor protein p63)
- CKAP4 (cytoskeleton associated protein 4)
- PPM1E (protein phosphatase, Mg2+/Mn2+ dependent 1E)
- MIR210 (microRNA 210)
- MIR135B (microRNA 135b)
- MIR486-1 (microRNA 486-1)
